Set: GOCC_PROTEASE_INHIBITOR_COMPLEX
Species: Mus musculus
Database: MSigDB 2026.2.Mm, GO cellular component
Description: protease inhibitor complex
Exact source: GO:0097179

Members (15):
Casp1, Casp7, Klk8, Mmp2, Plat, Plau, Serpina5, Serpinb6a, Serpinb6b, Serpinb6c, Serpinb6d, Serpinb6e, Serpine1, Timp2, Xiap
